# Marrow_cell

Organism: Homo sapiens
Source: Enrichr library Jensen TISSUES
Set type: genes or proteins expressed in a tissue or cell type
Resource: http://tissues.jensenlab.org/

Genes (16):
- APOH (apolipoprotein H)
- BPI (bactericidal permeability increasing protein)
- CTLA4 (cytotoxic T-lymphocyte associated protein 4)
- EIF2S1 (eukaryotic translation initiation factor 2 subunit alpha)
- ESAM (endothelial cell adhesion molecule)
- F2 (coagulation factor II, thrombin)
- FOXP3 (forkhead box P3)
- HAVCR2 (hepatitis A virus cellular receptor 2)
- PLG (plasminogen)
- SELP (selectin P)
- SERPINC1 (serpin family C member 1)
- SERPINE1 (serpin family E member 1)
- TFPI (tissue factor pathway inhibitor)
- THBD (thrombomodulin)
- TNFSF13B (TNF superfamily member 13b)
- WDTC1 (WD and tetratricopeptide repeats 1)
